Compounds and their targets, Probes & Drugs
Organism: Homo sapiens

PD227369: KDM4E (biochemical pActivity 4.4); RORC (biochemical pActivity 6.85); ALDH1A1 (biochemical pActivity 4.4)
ASARALDEHYDE: KDM4E (biochemical pActivity 4.4); TSHR (biochemical pActivity 4.4); ALDH1A1 (biochemical pActivity 4.4)
MIMOSINE: KDM4E (biochemical pActivity 4.4); TYR (biochemical pActivity 5.43)
EFLOXATE: KDM4E (biochemical pActivity 4.45)
Y-26763: KDM4E (biochemical pActivity 4.45)
NSC55453: KDM4E (biochemical pActivity 4.45)
WAY-644908: KDM4E (biochemical pActivity 4.45)
WAY-307277: KDM4E (biochemical pActivity 4.45)
WAY-328236: KDM4E (biochemical pActivity 4.45)
WAY-326452: KDM4E (biochemical pActivity 4.45)
Thermopsine: KDM4E (biochemical pActivity 4.45)
PD225995: KDM4E (biochemical pActivity 4.45)
PD232863: KDM4E (biochemical pActivity 4.45)
ANETHOLE: KDM4E (biochemical pActivity 4.45); ALDH1A1 (biochemical pActivity 4.4)
WAY-632158: KDM4E (biochemical pActivity 4.45); ALDH1A1 (biochemical pActivity 4.4)
PD229046: KDM4E (biochemical pActivity 4.45); ALDH1A1 (biochemical pActivity 4.4); HSF1 (cellular pActivity 4.59)
WAY-641007: KDM4E (biochemical pActivity 4.45); ALDH1A1 (biochemical pActivity 4.4); POLB (biochemical pActivity 4.05)
PD231485: KDM4E (biochemical pActivity 4.45); ALDH1A1 (biochemical pActivity 4.65); IMPA1 (biochemical pActivity 8.1)
methylephedrine: KDM4E (biochemical pActivity 4.45); ALDH1A1 (biochemical pActivity 4.7)
PD230023: KDM4E (biochemical pActivity 4.45); AMPC (biochemical pActivity 4.05)
WAY-628841: KDM4E (biochemical pActivity 4.45); AMPC (biochemical pActivity 4.25); HSD17B10 (biochemical pActivity 4.4)
NSC10416: KDM4E (biochemical pActivity 4.45); ATM (biochemical pActivity 4.6); SKA (biochemical pActivity 5.36)
PD243033: KDM4E (biochemical pActivity 4.45); FBA (biochemical pActivity 5.1); FFP (biochemical pActivity 4.25)
SUKSDORFIN: KDM4E (biochemical pActivity 4.45); FTL (biochemical pActivity 4.45)
N-naphtyl-N-benzylurea derivative 1: KDM4E (biochemical pActivity 4.45); GSK3B (biochemical pActivity 7.77)
PD233734: KDM4E (biochemical pActivity 4.45); HPGD (biochemical pActivity 4.5); ALDH1A1 (biochemical pActivity 4.4)
WAY-351140: KDM4E (biochemical pActivity 4.45); HPGD (biochemical pActivity 4.55); ALDH1A1 (biochemical pActivity 4.45)
PD225982: KDM4E (biochemical pActivity 4.45); HPGD (biochemical pActivity 4.55); HSD17B10 (biochemical pActivity 4.4)
PD230575: KDM4E (biochemical pActivity 4.45); HSD17B10 (biochemical pActivity 4.6); TSHR (biochemical pActivity 4.6)
WAY-305045: KDM4E (biochemical pActivity 4.45); HSD17B10 (biochemical pActivity 4.6); USP2 (biochemical pActivity 4.6)
WAY-350060: KDM4E (biochemical pActivity 4.45); LMNA (biochemical pActivity 4.45)
PD227782: KDM4E (biochemical pActivity 4.45); MAPK1 (biochemical pActivity 5.6)
PD227473: KDM4E (biochemical pActivity 4.45); MAPT (biochemical pActivity 4.5); IMPA1 (biochemical pActivity 8.46)
WAY-272541: KDM4E (biochemical pActivity 4.45); MAPT (biochemical pActivity 4.57); MAPK1 (biochemical pActivity 4.55)
PD148399: KDM4E (biochemical pActivity 4.45); RAB9A (biochemical pActivity 5.2); SMN1 (biochemical pActivity 5.0)
WAY-297278: KDM4E (biochemical pActivity 4.45); RORC (biochemical pActivity 5.3)
ML157: KDM4E (biochemical pActivity 4.5)
metaraminol: KDM4E (biochemical pActivity 4.5)
MMV396797: KDM4E (biochemical pActivity 4.5)
WAY-324089: KDM4E (biochemical pActivity 4.5)
